Organism: Rattus norvegicus
Source: Gene Ontology annotations
Aspect: cellular component
Evidence codes: IBA biological aspect of ancestor; IEA electronic annotation; ISO sequence orthology

Genes annotated directly (10):
- Rn7sl1: part of, IEA
- Srp54a: part of, IBA; ISO
- Srp68: part of, IEA; ISO
- Srp19: part of, IBA; IEA; ISO
- Metazoa_SRP: part of, IEA
- Srp14: part of, IEA; IBA; ISO
- LOC120099767: part of, IEA
- Srp14l1: part of, IEA; IBA
- Srp9: part of, IBA
- Srp72: part of, ISO

GO term: signal recognition particle, endoplasmic reticulum targeting
A ribonucleoprotein particle of 325 kDa composed of a 7S (300 nucleotide) RNA molecule and a complex of six different polypeptides. This binds both to the N-terminal signal peptide for proteins destined for the endoplasmic reticulum as they emerge from the large ribosomal subunit and also to the ribosome. This binding arrests further translation thereby preventing the proteins from being released into the cytosol. The SRP-ribosome complex then diffuses to the endoplasmic reticulum where it is bound to the signal recognition particle receptor, which allows resumption of protein synthesis and facilitates the passage of the growing polypeptide chain through the translocon. Through a process involving GTP hydrolysis, the SRP-SRP receptor complex dissociates and SRP returns to the cytosol. Of the six polypeptides of SRP the 54 kDa subunit (SRP54) is the central player. It contains an N-terminal GTPase domain and a C-terminal domain that binds directly to the signal peptide and the SRP RNA. Examples of this component are found in Mus musculus, Saccharomyces cerevisiae and Arabidopsis thaliana.
Identifier: GO:0005786
Synonyms: signal sequence receptor complex; SRP
Parent terms: is a signal recognition particle
